ZBED6 (zinc finger BED-type containing 6)
Homo sapiens, ChEA3 tissue library, pancreas

Content: genes co-expressed with the factor in samples of this tissue

Co-expressed genes (300):
NBAS, SETX, BIRC6, BLTP1, DENND4C, HERC1, WDR7, DMXL1, ZDBF2, KLHL11, MIB1, MAP3K4, KANSL1L, LRBA, DYRK1A, UBR1, VPS13D, EXOC8, CLASP2, ARHGAP5, PIK3C3, LNPEP, RANBP2, ZZZ3, TRPM7,
PALS2, USP34, ZNF407, ULK4, MGA, ZNF451, PEG3, DOP1A, SDE2, TTBK2, PHF3, LIN7C, TOR1AIP2, HIPK3, RGPD8, PTK2, ZNF483, IBTK, ARFGEF2, ELF2, RLIM, TAOK1, ANKRD36BP2, ZBTB11, SYNE1,
PPIP5K2, TULP4, KIAA0513, NEK4, EIF4A2, ZRANB1, WNK3, ARHGEF12, RALGAPA1, DMXL2, ADGRV1, PIKFYVE, ZNF844, ATF6, ZNF543, PLCG2, SKIC3, DDX6, ZC3H11A, TP53BP1, COG6, SNX13, APC, ZYG11B, UNC80,
RAB33B, VPS13C, ECPAS, EVI5, FAM135B, XRN1, UBR5, NAPG, NALCN, NDUFS1, AFTPH, FOCAD, UBE3A, DNAJC3, SMAD4, PUS7L, ANKEF1, TMEM132D, ASB4, SMAD2, TMED8, ATM, ANKRD13C, SPTB, ZNF776,
STXBP5, ASCC3, GOLM2, ZNF460, UGGT2, CACNA1B, ZBTB41, MCM9, ATG2B, ERCC6L2, SCN8A, ZFYVE9, ZNF470, ARHGAP12, EPB41L5, AMER3, CTD-2554C21.2, FBXL4, HEATR5B, MIGA1, RMND5A, STXBP4, ENPP1, TOGARAM1, ZNF510,
FER, OR5A2, MAN1A2, USP47, ZNF329, VPS13A, PDE12, GDAP2, MED13, ZNF252P, ZBTB37, FAM169A, LONP2, DNAL1, SLC7A14, AKT3, SMU1, ACAP2, CSNK1G1, H4C5, RC3H2, SLC39A9, HAPSTR1, ZFAND4, RAB3GAP1,
MKLN1, SMARCA5, EAF1, ZNF229, KCNB2, PRKAR1A, PCM1, USP9X, NRXN1, RANBP6, PDE4D, HRNR, GPATCH2L, FREM3, CACUL1, MYCBP2, ZNF772, TRAPPC8, GOLGA8N, ALMS1, ZBTB10, ST8SIA1, CDC5L, CAPN7, WSCD1,
KDM4C, SMAD5, MATR3, MCFD2, DZIP3, SECISBP2L, TBCK, WDFY3, PANK3, FNIP1, RIMBP3C, COG3, TIAM1, DENND4A, ZNF525, SENP6, NRSN1, UBE4A, SENP5, EML5, USP25, BLTP3A, ICE2, TTC7B, FAM171B,
MPHOSPH9, RASGEF1B, ZSCAN29, ZNF542P, ITPR1, MSANTD4, ZNF805, EIF4B, TNKS, CDC27, SLC8A3, B4GALNT2, MCF2L2, OTUD7A, ST6GALNAC2P1, ABCC9, PCDH17, RP11-794P6.2, DNM1P51, FEM1B, ZNF28, EML6, FEM1A, WASHC4, HELZ,
MAGI2, RP11-107P7.6, FAM234B, VCPIP1, GIGYF2, TNR, OR2H1, RP11-74K11.1, RGS22, ZNF106, RP11-536C10.21, AGTPBP1, SAR1B, NRIP1, PPEF2, ANGEL2, SELENOI, UBR3, CYB5R4, TMEM106B, SLC33A1, HECTD1, COPB1, ZNF468, STK33,
ZNF81, NECAP1, EPS15, RBM23, DNAJC10, ATF2, RIMS2, PHLPP2, AVL9, SLC8A1, ILDR2, VN1R4, OR1S2, ZNF624, SLC35A5, GOLGA6L6, ARFGEF1, DDHD1, CHMP1AP1, ELK1P1, FPGT-TNNI3K, CYP51A1, BRAF, RP11-345P4.11, FNDC3A,
RAPGEF4, OR4D10, H1-4, MYO18B, ALG11, WHAMMP2, RBSN, LCORL, ZNF264, PCDHAC1, LNPK, ALK, WDR89, DMRTB1, ZNF549, CABP2, LARP1B, AKAP6, CDS2, PPP6R3, PGM3, RP11-822E23.5, XKR4, LELP1, SLC22A12
